Organism: Homo sapiens
Source: Human Phenotype Ontology gene annotations

Genes with this phenotype in their diseases (1):
- HEATR3 (HEAT repeat containing 3): Diamond-Blackfan anemia 21 (OMIM:620072, 1/6)

Phenotype: Clinodactyly of the thumb
Identifier: HP:0040023
Parent terms: is a Deviation of the thumb; is a Finger clinodactyly
